microRNA set: RP4-614O4.11
Species: Homo sapiens
Database: miEAA, NPInter mature

microRNAs (1):
- hsa-miR-106a-3p
